Gene set: cervical cancer cell line
Species: Homo sapiens
Database: Harmonizome dataset TISSUES Text-mining Tissue Protein Expression Evidence Scores
Set type: tissue
Association: protein-tissue associations from automated text-mining of biomedical literature
Measurement: association by text-mining

Genes (1643):
OR2AG1, TP53, CASP3, TMCC1, BAX, UBE3A, ANXA5, CASP8, SMARCA4, WDR59, PPP1R1C, FHIT, LIN54, ARL6IP1, CASP9, RB1, MMP2, MDM2, BIRC5, RNASE4, CDKN1A, CDKN2A, CCND1, CDK2, MYBL2,
JUN, ART4, EGFR, TUT7, BCL2L1, ZMYND8, CCNB1, SRSF1, MMP9, AKT1, YY1, TERT, CIP2A, H2AX, PDLIM7, REXO4, CDH1, USP12, FZD10, ATP13A3, API5, ZSWIM2, RRM2B, SP1, RCC1,
BRF1, PARP1, DDA1, ZMAT3, VEGFC, DNMT1, LDOC1, ANAPC2, TNFSF10, STK11, USP46, CCNA1, USP16, CDK4, HLA-B, C1QBP, DLG1, FOSL1, IFNA1, TNF, NOTCH1, SBNO2, ABCB1, RASSF1, GCC1,
SF3B2, BMI1, RAET1L, ARID1A, NUDT5, IVL, CA9, ARHGEF26, ANP32CP, WDR48, BRD4, KLRK1, PCNA, ONECUT3, TGFB1, TIMP2, GIPC3, NPRL2, ZNF7, MCM10, HDAC9, ZNF79, RBBP4, CISD2, DCAF6,
CALML5, TAF6, NAA10, MIR15B, FGFR2, XIAP, GTF2H1, FASLG, PABPC4, AMHR2, NCR2, RRAS, MIR95, DDIT3, ECT2, PSG5, ST6GAL1, PTGS2, DOC2B, SMAD4, TENT4A, MICB, VEGFA, BCL2, MICA,
ART3, MIR214, BECN1, S100P, PRDM5, BAG1, MIR211, BLCAP, AKIP1, SFRP1, ST14, EDNRB, ENDOG, GP5, EPB41L3, RNGTT, PSMG3, ALPP, ALPG, ALPL, DNMT3B, MFNG, SKP2, STAT3, LHX6,
DNMT3A, BCCIP, PLK1, SFRP5, CASP8AP2, CAVIN1, E2F5, FADD, SFRP2, GSDMB, ERBB2, ZNF91, KPNB1, SKI, OSMR, ULBP2, FOS, BIK, E2F4, DEK, NFX1, IL24, KIF14, HLA-A, PACS1,
RARS1, ZNF521, PLAAT1, HRAS, APOBEC2, FRAT2, NACC1, GADD45A, SERPINB4, SERTAD1, CDK1, MARS1, IRAG2, HSP90B1, CDK5RAP3, ST6GALNAC2, GLIS2, AMOTL1, MAPK8, TDP2, IL6, HIF1A, PRKCB, GIPC2, PSMB9,
DHRS4, CLPTM1L, PIWIL4, PCCA, RBBP6, PTP4A3, E4F1, PYGO2, WNT3, KRT10, MCM7, ADAT2, PSG9, CLSPN, CAPG, P2RX7, FOSB, LPXN, TP73, PLK2, RHOA, AURKB, NPTX1, TIMP3, LRRC38,
MAD2L1P1, PRKDC, TSG101, BCL2L10, RASSF2, PIK3CA, TRAF3, SFRP4, CADM1, TIMP1, MTA1, ZBTB17, MTOR, GSTM4, LIN9, AKAP4, SORBS2, UBE2K, DAXX, TRIO, FRAT1, SMARCA2, SLPI, MAP2K7, SLC52A3,
HPN, HOXA1, ITIH3, KCNH6, SPTBN2, TOP1, MAD2L1, JUND, PRIMA1, MPDZ, PRDM14, HNRNPK, SUGP1, HDAC2, USP1, RFC2, NUMA1, PTEN, IGFBP3, SLC39A6, TDP1, BCL2L2, RIN1, CUL1, CDC25B,
ICAM1, HLTF, RBPJ, GAPDH, HDAC8, CDH13, TAF1L, ANKH, ID1, NDRG1, SMARCC1, WARS1, HGFAC, MMP10, AURKA, PID1, DUX4L6, H3-7, ACTB, DENND2B, MTDH, WNT8A, H3-3B, H3-3A, MCM6,
ELOB, RFC5, MYL6, ZFYVE9, MIR21, TNKS2, HPSE, TANK, TYMS, RECQL4, ACTG1, SLC5A1, CST6, ATIC, MAGEE1, RFC3, HOXD9, ESR1, RHOB, UBE2C, MAL, FGF7, BUB3, EYA2, HSP90AA1,
MIR10A, PDZD2, POLD1, FZD1, MAML1, LOX, EIF6, USP7, RFC4, UTF1, ABCC1, DKK1, NTN4, CHN2, TSPAN1, DNTT, SUB1, PRKCD, RAD9A, DUSP3, MCM4, IL32, PRKCZ, PRND, CDC27,
MYC, RAET1E, TMPRSS4, FZD3, MIR19A, YWHAH, ROCK1, DNPH1, DNASE1L3, LAMA4, RARA, GP6, PRPS2, ABCG2, UGCG, AKR1B1, KCP, DCK, TF, DHFR, CDC25C, HSPA4, UNG, CCR5, HCFC1,
TFRC, ABCC3, STAT1, H4C13, H4C16, WEE1, MAP3K20, ABCA3, H4C3, H4C2, H4C1, H4C6, H4C5, H4C4, H4C12, H4C11, H4C9, H4C8, H4C15, H4C14, NFKBIA, HNRNPC, HNRNPDL, CCNB2, MRPS28,
RAC3, RAC1, TSPO, FOLR1, DUT, NR3C1, XRCC4, NOL7, H2AC20, H2AC18, H2AC19, MX2, IRF1, MGMT, HMGB3, ATM, SRC, DNAH8, ATP23, TRIM7, PRIM1, NPM1, DCAF11, HMGB2, BCKDHB,
NUCLEOLIN, SLC2A1, RNASEH2A, SRCAP, AHRR, DHX8, C19orf48P, TCF3, IFNB1, BSG, NFIC, CD4, SRSF2, NUP210, FN1, ARL3, WDR82, NFIX, GRSF1, CILK1, GTF3C1, DPT, TOP3A, H1-5, ATP5F1A,
MX1, CDK9, FOLR2, FAM162A, PHB2, UBE2S, EMD, BDP1, PDZD4, TAT, SRSF5, CDC25A, CENPB, CENPC, CCNT1, F2, KIF15, PPP1R10P1, ABCB4, IGHV3-30, CMPK1, PARG, HOXC5, GTF2B, STX2,
COIL, H2BC9, H2BC5, NARS1, GTF2E1, H2BC26, H2BC18, CT47A9, H2BC1, GTF2E2, CBX3, CHEK1, ILF3, MAPK14, H2BC7, H2BC4, NF1, SUN1, TOMM20, STX1A, CCNL1, TOPBP1, YBX1, SOD2, CCN1,
VPS37C, FTH1, POLR1C, RECQL, BIRC2, MCM3, NFIA, ST8SIA2, DNAJA1, PABPC1, GSTA4, ARHGEF7, ISG20, LIG4, NFIB, ALB, RAB5A, HSF1, PLD2, FBXO11, SCX, PDCD6IP, CMTM5, EIF4B, EIF2S1,
ABCC4, INCENP, MDC1, ISG15, TGFA, FAXDC2, GOLIM4, IL1B, ITGA2, UBE2E3, ATF3, FANCF, ETV4, OAS1, RAD23B, EIF5A, GSTA1, GSTA3, UBTF, AGO2, GSTA2, STAT2, ESCO2, EZR, XRCC6,
GTPBP4, CXCL8, OGG1, RAPH1, SIRT1, PPP1R10, LMNA, DEFB4A, GLB1, QPCT, BST2, SLC29A1, SLC7A5, CNTLN, LSM10, GJA1, AGRN, SLC12A7, BAK1, CD55, CXCR4, CD59, PAK2, LGALS7B, EEF2,
TADA3, TFPT, TAF8, TAB1, KRT18, SKP1, POU2F1, PKN1, RACK1, ACO1, DAP, HNF4A, MAPKAPK2, ABCC5, TUBA1A, PYM1, POLH, EIF4G1, MGAM, H2BC21, KIF11, CA10, AIFM1, LMAN2L, CCDC112,
PTBP1, PTPA, NEK3, GPR160, PEG10, ATAD2, CDC42, TOMM34, INS, BMF, BUB1B, XPO1, MAPK13, HNRNPA1, SLC12A6, PPIB, SYNE1, NUP153, CENPE, PPP1R15A, HNRNPU, TMEM11, IL1A, H1-1, SPACA5,
RNASEL, GJB2, SRP72, ERCC4, MPP3, RRM2, PSG3, PSIP1, MRC1, ENTREP3, GJC1, TOP2A, APEX1, H3C13, H3C14, H3C15, CRYAB, HPRT1, TRAF5, ESYT1, MIR17, KIFC1, AQP8, LGALS4, UBR5,
TFAP2A, IGBP1, DNASE1L1, FBLL1, SYCP3, ARF6, MAPK11, MAPK1, LAMB3, NKRF, UBA3, HAMP, GOLGA4, RPL36, RAB1B, DDB1, FREM1, MMP16, RPP38, TGOLN2, RPA1, SNRNP70, LIG1, DNASE1L2, MAPK9,
MACC1, RNASE1, NEK2, CCL2, PPP1CC, KAT2B, MMP7, CDA, EEA1, IMMT, RNPS1, NEK11, DDX19B, BUB1, HDAC1, TBP, TBK1, UPF1, CDC20, HACD3, PVR, GUK1, IGKV3-20, KALRN, HFE,
SRF, KHDRBS1, CSNK2A1, ZW10, CAST, PLXNB1, CD46, TXN, PSEN2, TOX3, EIF4E, VMP1, ERVW-1, XPA, REL, PUF60, TAF1, ARF3, DDB2, XRCC5, CSPG5, KIF23, CSN1S1, CSTA, TOP2B,
PTAFR, ABCB10, ENOX2, RTCA, PRKN, TOX, MAP4, CTCF, CD248, HSPA8, CREB1, HIPK3, HOXD12, WWOX, RAP2B, TYMP, SAR1A, ESR2, PRDX5, HELB, BAG3, HNF1A, EIF2AK2, HINFP, LMAN2,
PPIC, PPP1R14A, RPA2, MTERF1, LIG3, RPP30, TAB3, TAF2, OPTN, ARHGEF2, SERPINA4, CALM2, CALM3, CALM1, CARD17P, PDIA6, PCBP2, NCBP2, XPC, CRYGC, H2AZ2, FTL, FZD8, ALDH7A1, DNAJB1,
SLBP, MCM2, ARF1, CFAP20, ZNF143, POLDIP3, H2AC8, H2AC4, RELA, IKBKB, POLI, POLA1, ELAVL1, EPS15, RNF26, MIR107, DFFA, GJA8, HEXIM1, H2AC14, H2AC7, MELK, H2AC12, SAT1, MACROH2A1,
H2AJ, LIN28B, MACROH2A2, H2AC17, H2AB1, H2AB2, ZBTB7A, ABCC2, H2AC11, IL20RB, IFT122, CHMP4A, IFNA2, B4GALT6, DNASE1, ERCC5, HSPB1, CENPF, CDK7, TNFRSF10B, IDO1, MRE11, GSTP1, CTSD, STX1B,
PDGFD, RNASEH1, SLC46A1, DCTN1, MCPH1, SKA2, CPSF1, POLRMT, MTF1, ANK1, PLSCR3, NUP107, RPP14, MMP25, CPSF3, NDC80, RPN1, TFAM, SSB, GTF2F1, AKR1C3, NUP98, RAD51C, STK3, PDCL2,
CDC6, CASP6, FLT1, XRCC3, CPB1, IL20RA, RPS6, LAMP1, TCIM, NUF2, USF1, ATXN1, TNFRSF1A, NUP214, MADD, NDUFC2, PAK1, GSTK1, HMGB1, TFB2M, RPP25, RAB11FIP1, STX8, DIABLO, U2AF2,
TXNRD1, MRPS7, PML, RAN, GCNT4, RAD51, JAK2, CYB5D2, CREBBP, MIS12, LMNB2, CDC7, XRCC2, STN1, RAB10, PTPN12, ATP7A, HK2, MPEG1, PCSK5, HRH1, BBOX1, GORASP2, MAP7, ATP5PO,
MRGBP, HNRNPM, NONO, RPP40, MT2A, RPS6KA1, PGK1, B3GALT6, GTF3A, RRM1, AR, MYCBP, RASSF5, CDT1, PFKM, ISCU, RPL28, AGA, RAB34, CASP2, GTF2I, RAE1, MAGOH, WRNIP1, FOXM1,
MAP2, NFKBIB, POR, FCHO2, ZHX2, KRT75, MMUT, EPS8, WRN, RAD17, CAT, GABPB1, PTPN3, PLEK, HOXC8, RALA, GJB3, PRMT1, M6PR, GJA4, SUMO3, MAGOHB, KAT5, GIPC1, PRMT5,
ATF6, POU2F2, CALR, RPS26, GJA5, HNRNPF, B3GALT1, UBE2H, METTL1, MZF1, SGO1, TMF1, SKA1, LCN2, CHFR, PARP2, MCFD2, GRIP1, MTRF1L, ATG2A, SNORA29, EIF2S2, SP6, VPS28, CHMP6,
HINT1, NEURL1, VPS4B, GCNT1, CLASP2, STK26, ATG5, NEDD9, CIITA, GOT2, CANX, ERAL1, INO80B, DNAJC6, MAP2K6, DHX36, SMN2, PNPT1, GJB1, LPO, TOPORS, SUMO2, GCNT2, SCGB2A2, TERF1,
EED, FOLR3, NUP62, SERGEF, SRPK1, HNRNPD, NASP, TOMM7, ACER2, MND1, AKAP8, SSBP1, RO60, NCOA1, SFPQ, TMPRSS11D, HLA-DMA, OGN, RBBP5, ATP7B, AUNIP, XRN1, TACC3, AP2M1, MTPAP,
TPX2, MVP, CETN2, STX5, SUPT5H, MFN1, HABP4, SMUG1, GOT1, IL22RA1, MAPT, EGR1, TUBB2A, PTPN11, NOAZFP, TRIM21, OR6C2, DCTN2, LETM1, GPX1, CBX5, TRIM6, CCL17, PAX1, RAB21,
C8G, AHCTF1, KPNA2, USF2, P4HB, DCP2, MGAT3, ZNF10, NAMPT, PTPRD, MYO5B, MRPS12, CSNK2B, PFKFB3, BIRC3, ZNF76, PAIP2, RAB6A, AP1M2, TFB1M, ZWINT, GMNN, SRP9P1, SRP9, SPC25,
UCK1, TDG, HBG2, REV1, NUP133, IFT57, CDKN1B, HMGN2, TPM2, UCKL1, UBE2D1, SRSF3, CDC45, CYCS, FNDC3A, SQSTM1, TIAL1, DECR1, EHD1, PCBP1, POP4, RPL5, SCAMP3, CNOT1, PIAS3,
XRCC1, CAV1, MFN2, CHAF1A, DDX23, CNBP, RFC1, PRC1, PAK5, ISCA1, GJD2, DHCR24, CBARP, HES1, HBB, SPC24, DICER1, NIBAN2, ABCA7, HSF2, DROSHA, NTHL1, THRA, PKN2, FLT4,
FZD9, COG4, GJA3, P4HTM, LMNB1, RTN3, CAPRIN1, FURIN, ETS1, G0S2, CENPH, GART, KL, TRRAP, UNK, GLRX2, ELP3, KIF4A, VCL, HECTD3, TMEM192, PLOD2, TUBB, MCRS1, BCL2L11,
PRKD1, BANF1, DNM2, OS9, RAB11FIP3, GJC2, FANCD2, NEK8, OSCP1, CFTR, ITPKB, ESRRA, SLCO2A1, CDSN, CENPS, CD80, ADAR, GOLPH3, CXADR, JAK1, CMTM1, HTT, GJC3, ERCC1, OSBPL2,
CCNH, RECK, LCK, IGF2R, PGR, SNRPA, EEF1G, REPIN1, RPL13A, SET, TRIM24, TNPO2, PLG, GML, ENOX1, NGDN, MICU1, TEN1, DNASE2, MANF, SPATA13, GEMIN8, RANBP2, SP100, MGAT5,
STX6, RAD50, EEF2K, TPPP3, NEK4, SRSF9, CAMKK2, CPSF6, FANCI, PLIN3, PCGF5, AHR, LGALS3BP, OGT, SERPINB1, POP5, MED23, ASF1A, NUP160, APAF1, PLAU, OR5AC2, PTPN13, RANBP1, SOX2,
SLC25A6, UBE2D2, STRAP, DBF4, APOBEC3G, KATNB1, CYFIP1, TRIM5, MAP3K5, HEXIM2, TIAM2, PEX3, KLK15, DTL, DNASE2B, WASF1, GOLGA3, HBE1, HDAC3, SIAH1, GLRX, NFKB2, PXN, DYRK3, GJB6,
WDHD1, ERCC2, DPM1, DYNLRB1, YWHAB, RAB22A, PSKH1, BRCA1, CTRL, EBNA1BP2, RRAGD, DLGAP5, GOLGA2, DTYMK, SPINT1, E2F1, CCDC154, FLNB, GTPBP10, GJB7, HMGN4, RGPD8, H2BC3, FIRRM, CCDC124,
YIPF3, PRPF19, IRF3, GNL3L, IRF9, QARS, NIN, IFI35, SNX1, CDCA8, KARS1, ARHGAP18, CRYAA, UPF2, NLRP4, FXYD4, RPL7, USP15, VPS4A, MARCHF5, ALPI, COPS5, GRB10, TFG, CTTN,
RAB11A, ADARB1, MYO10, DBR1, SELENBP1, ATG9B, LARP7, MORF4, RIN3, HSPD1, HNF1B, SRSF12, SNX30, MEPCE, EIF3L, NOL10, UTP18, FAM169A, CMTR1, PLCXD2, MCUR1, MAPK3, CASP7, FZD4, MTFP1,
CHD6, CEACAM3, SMG6, APBA3, URM1, STX16, TBC1D16, LARP4, IFTAP, GEMIN4, ANXA2, CASP10, HBZ, MPG, DIO1, PRPF18, MYB, LDLR, G6PD, RAB5C, CBS, PCNT, CAMSAP3, EQTN, MAP1LC3B,
TXN2, UTP4, PPIA, PSPC1, AURKC, RPL26L1, RAB11FIP2, ZMYM4, CEACAM1, DIO3, COG8, DAP3, VCP, AK7, USP9X, EIF5, DDX50, MCM5, C3orf52, STRA13, HOPX, SERPINB10, RFX1, SLCO1B1, SVIL,
KIF2C, DNM1, ZWILCH, NTPCR, ACAP1, UBE2G2, EXOSC2, TPPP, CLASP1, PRDX1, SEPTIN11, FAM174C, TBC1D15, PCYT1B, ZXDA, CARM1, SIK3, XBP1, RRAGC, AGO1, CLIP1, TAF11, MAPKAPK5, TK1, DENR,
SNRNP200, HARS1, MIR130B, CDKL3, TRERF1, ASF1B, FBXW10, AFF4, EIF2AK3, LMAN1, TCN2, HDAC6, ENY2, FBXO28, RNASET2, ASGR2, VDAC1, NEIL1, SIX3, NEK6, MIRLET7E, DAPK3, RUVBL2, CELA3A, COQ4,
GSN, TRADD, NECTIN1, RRP36, RTCB, SNRPD1, CHMP4B, DYRK2, CBL, ZFC3H1, SPNS1, ATG9A, ARF5, ASGR1, NRM, CKAP5, CTSB, MAP2K4, CELA1, TRMT10C, NKX2-1, DBT, CENPA, NUBP2, COG7,
DSE, UBE2E1, GEMIN5, LIMK1, TPR, SBDS, KIF20A, SPATA12, PARPBP, BIRC7, EML3, TENT4B, PTTG1, GRB2, COG6, TICAM2, RILP, MRPL1, NCAPG2, CCDC69, SAFB, EIF4EBP1, TJP1, GPR132, DNAJC11,
PARN, HNRNPUL1, SRSF8, IWS1, SDC4, MCF2, FBXL16, OAS2, ABCE1, E2F6, HSPA14, MYO5A, NOLC1, HMOX1, SSNA1, TNPO1, CAMKMT, INPPL1, PLCXD1, MAP7D3, KRAS, LY6G5B, EP400, STARD13, CCZ1B,
CCZ1, ANKRD13A, CCND3, SNX2, SLC22A3, DDX6, SLC7A10, GGA2, RPS2, MCU, TSNAX, CCDC88A, RACGAP1, MACROD1, PLEKHG6, RAB31, HNMT, ARHGAP1, TYK2, ACP3, METTL3, MTERF2, HNRNPA2B1, SERPINB2, PSME3,
EIF2AK1, RNF186, TRIM62, UBXN4, NME1-NME2, ACAP2, APOB, IL1R1, LGALS7, CREG2, SCYL2, DHX16, ALLC, SRP54, MECR, FUCA2, TAMALIN, SEPTIN5, RPS3, HNRNPL, TESK1, DPF2, PRKACB, KRT13, IRF2,
SMARCA5, TNFAIP8, NFE2, ZXDC, OAS3, TMTC3, KDM3A, MSH2, SLC6A4, PDS5A, CELF1, DDX53, IL2, DIS3, TRIP6, SMN1, REEP4, VILL, HINT3, TRAPPC8, TARBP2, SLC5A5, ADH1B, TIA1, RHOQ,
ACSL4, IGF1, SLC44A5, CHP2, SLC7A8, CHMP7, LBR, AKAP8L, SEPTIN9, TGM6, TMEM87B, TMEM132A, LEMD3, PITPNM1, WNT10B, NEK7, OLFML1, UHRF1, PLS3, EIF4H, CUX1, AK3, CD320, IPMK, ZNF764,
SENP6, CDK6, PBK, VDR, RPL12, EML1, MYH9, SAMD8, CDC14A, SAP18, TNFAIP1, MATR3, RPL7P32, VASP, RPL26, PSMD14, ELANE, GZMB, LYZ, FCHO1, DYNLL1, ZBTB14, RP2, HSPE1, VDAC2,
ZC3H15, CHCHD10, ACOT7, MYBBP1A, TXNDC11, CENPV, GGA1, MIF4GD, FKBP4, FXN, LATS1, MBD5, PIP4P1, ARL17B, NBR2, PRB3, COG1, SH2D3A
